TG(22:0/24:1(15Z)/20:4(5Z,8Z,11Z,14Z))
Homo sapiens, Harmonizome dataset HMDB Metabolites of Enzymes

Link: http://www.hmdb.ca/metabolites/HMDB46620
Set type: metabolite
Association: protein-metabolite associations by manual literature curation
Measurement: association by literature curation

Genes (34):
- APOA1 (apolipoprotein A1)
- APOA4 (apolipoprotein A4)
- APOA5 (apolipoprotein A5)
- APOB (apolipoprotein B)
- APOC3 (apolipoprotein C3)
- APOE (apolipoprotein E)
- CD36 (CD36 molecule (CD36 blood group))
- CEL (carboxyl ester lipase)
- CES1 (carboxylesterase 1)
- CETP (cholesteryl ester transfer protein)
- CPT1A (carnitine palmitoyltransferase 1A)
- CPT1B (carnitine palmitoyltransferase 1B)
- CPT2 (carnitine palmitoyltransferase 2)
- DGAT1 (diacylglycerol O-acyltransferase 1)
- DGAT2 (diacylglycerol O-acyltransferase 2)
- LIPA (lipase A, lysosomal acid type)
- LIPC (lipase C, hepatic type)
- LIPE (lipase E, hormone sensitive type)
- LIPF (lipase F, gastric type)
- LIPG (lipase G, endothelial type)
- LPL (lipoprotein lipase)
- MGLL (monoglyceride lipase)
- MOGAT1 (monoacylglycerol O-acyltransferase 1)
- MOGAT2 (monoacylglycerol O-acyltransferase 2)
- MOGAT3 (monoacylglycerol O-acyltransferase 3)
- MTTP (microsomal triglyceride transfer protein)
- P4HB (prolyl 4-hydroxylase subunit beta)
- PLB1 (phospholipase B1)
- PNLIP (pancreatic lipase)
- PNLIPRP1 (pancreatic lipase related protein 1)
- PNLIPRP2 (pancreatic lipase related protein 2 (gene/pseudogene))
- PNPLA3 (patatin like domain 3, 1-acylglycerol-3-phosphate O-acyltransferase)
- PNPLA4 (patatin like domain 4, phospholipase and triacylglycerol lipase)
- SLC27A1 (solute carrier family 27 member 1)
